Organism: Homo sapiens
Source: Enrichr library Tabula Sapiens
Set type: marker genes of a cell type
Resource: https://tabula-sapiens-portal.ds.czbiohub.org/

Genes (100):
ACTG1 ARHGDIB B2M CORO1A EEF1A1 EEF1B2 FAU FTH1 GAPDH H3-3B H4C3 HLA-A HLA-B HMGB1 HMGB2 HNRNPA2B1 HSP90AA1 IL32 MT-ATP6 MT-CO1 MT-CO2 MT-CO3 MT-CYB MT-ND1 MT-ND3
MT-ND4 PFN1 PPIA PTMA RACK1 RPL10A RPL11 RPL12 RPL13A RPL14 RPL15 RPL18 RPL18A RPL19 RPL21 RPL23A RPL26 RPL27 RPL27A RPL28 RPL29 RPL3 RPL30 RPL32 RPL34
RPL35 RPL35A RPL36 RPL37 RPL37A RPL39 RPL4 RPL41 RPL5 RPL6 RPL7A RPL8 RPL9 RPLP0 RPLP1 RPLP2 RPS11 RPS13 RPS14 RPS15 RPS15A RPS16 RPS18 RPS19 RPS2
RPS21 RPS23 RPS24 RPS25 RPS27 RPS27A RPS28 RPS29 RPS3 RPS3A RPS4X RPS5 RPS6 RPS7 RPS8 RPS9 RPSA S100A4 SH3BGRL3 TMSB10 TMSB4X TPT1 TUBA1B UBA52 VIM

Gene list: Thymus-dn4 Thymocyte
